Gene list: ModularityInvasive and Stage2Ac
Species: Homo sapiens
Database: Enrichr library Enrichr Users Contributed Lists 2020
Set type: gene lists contributed by users
Resource: https://maayanlab.cloud/Enrichr

Genes (144):
ACTG1, ACTL6A, ACTR2, ADAM10, ALYREF, APOE, APP, ARF1, BECN1, BRCA1, CAT, CBL, CCNB1, CCNB2, CCT4, CD44, CDC16, CDK1, CDK2, CENPA, CENPE, CENPW, CHEK1, CHEK2, COPB1,
CRK, CUL3, CYCS, DEPDC1B, DHFR, DHFR2, DNAJC6, DTL, ECT2, EEF2, EIF3A, EIF3I, EIF3M, EIF4A3, EIF4E, ENO1, FAU, FUS, GART, GFM1, GNB4, GOLGA2, GTF2F1, GTPBP4, HMMR,
HNRNPC, HNRNPCL1, HNRNPCL2, HNRNPCL4, HNRNPK, IDH1, IL6, ITGB1, KAT2B, KHDRBS1, KIF23, KIF2C, KIF4A, KIF4B, LDLR, LRR1, MAD2L1, MAP3K7, MAPK1, MAPK8, MCM7, MMP9, MORF4L1, MRPL11, NDUFAB1,
NEK2, NF1, NHP2, NME1, NSF, P4HB, PAFAH1B1, PCNA, PDIA3, PFDN5, PIK3C2A, PIK3R3, POLD1, POLR1C, PRKCA, PRPF31, PSMA2, PSMA7, PSMC3, PSMC6, PSMD4, PTBP1, PTPRC, RAB11A, RAD21,
RAD23B, RAN, RANBP2, RB1, RBX1, RPL13, RPL27A, RPLP0, RPLP0P6, RPS14, RPS16, RPS19, RPS2, RPS3, RPS5, RPS6, RPS6KB1, RRM2, RUNX2, RUVBL1, SDHB, SEC61B, SEC61G, SLBP, SMAD2,
SMAD4, SNRPB, SPCS1, SUMO1, TCP1, TOP1, TOP2A, TTK, TXNRD1, UBE2D1, UBE3A, UBXN7, UQCRFS1, UQCRFS1P1, UQCRQ, VCAN, WDR36, WDR5, YWHAG
